# dopamine neurotransmitter receptor activity

Organism: Mus musculus
Source: Gene Ontology annotations
Aspect: molecular function
Evidence codes: IDA direct assay; IEA electronic annotation; ISO sequence orthology

Combining with the neurotransmitter dopamine to initiate a change in cell activity.

Genes annotated directly (5):
- Drd2 (dopamine receptor D2): enables, IDA PMID:18671743; IDA (has input Ghsr; part of regulation of defecation) PMID:40441153; IEA; ISO
- Drd1 (dopamine receptor D1): enables, IDA PMID:18671743; IDA (has input Ghsr; part of regulation of synaptic plasticity) PMID:26590421; IEA; ISO
- Drd5 (dopamine receptor D5): enables, IEA; ISO
- Drd3 (dopamine receptor D3): enables, IEA
- Drd4 (dopamine receptor D4): enables, IEA; ISO

Identifier: GO:0004952
Parent terms: is a postsynaptic neurotransmitter receptor activity
Child terms with annotated genes: dopamine neurotransmitter receptor activity, coupled via Gs (2); dopamine neurotransmitter receptor activity, coupled via Gi/Go (3)
